Organism: Mus musculus
Source: Alliance of Genome Resources curated wild-type expression
Aspect: anatomical structure

Genes expressed here (48):
- Nr2f2 (nuclear receptor subfamily 2, group F, member 2): (TS24, RNA in situ) PMID:10862743; (TS21, RNA in situ) PMID:22711520; 1 more
- Tnfrsf19 (tumor necrosis factor receptor superfamily, member 19): (TS23, RNA in situ) PMID:21267068
- Foxm1 (forkhead box M1): (TS21, RNA in situ) PMID:22711520
- Efnb1 (ephrin B1): (TS20, RNA in situ) PMID:7649373
- Meis1 (Meis homeobox 1): (TS21, RNA in situ) PMID:22711520
- Nfib (nuclear factor I/B): (TS26, RNA in situ) PMID:11850179
- Lhx6 (LIM homeobox protein 6): (TS21, RNA in situ) PMID:22711520
- Baz1b (bromodomain adjacent to zinc finger domain, 1B): (TS21, RNA in situ) PMID:22711520
- Zfhx3 (zinc finger homeobox 3): (TS21, RNA in situ) PMID:22711520
- Shh (sonic hedgehog signaling molecule): (TS22, RNA in situ) PMID:11493531
- Ntn1 (netrin 1): (TS20, RNA in situ) PMID:15186747
- Brd7 (bromodomain containing 7): (TS21, RNA in situ) PMID:22711520
- Pou2f1 (POU domain, class 2, transcription factor 1): (TS21, RNA in situ) PMID:22711520
- Fgf10 (fibroblast growth factor 10): (TS22, RNA in situ) PMID:11493531; (TS21, RNA in situ) PMID:11493531; 2 more
- Rarg (retinoic acid receptor, gamma): (TS20, RNA in situ) PMID:2161730
- Tbx3 (T-box 3): (TS21, RNA in situ) PMID:22711520
- Tcea1 (transcription elongation factor A (SII) 1): (TS21, RNA in situ) PMID:22711520
- Pou3f1 (POU domain, class 3, transcription factor 1): (TS21, RNA in situ) PMID:22711520
- E2f1 (E2F transcription factor 1): (TS21, RNA in situ) PMID:22711520
- Foxf2 (forkhead box F2): (TS21, RNA in situ) PMID:22711520
- Gli2 (GLI-Kruppel family member GLI2): (TS21, RNA in situ) PMID:22711520
- Cyp26a1 (cytochrome P450, family 26, subfamily a, polypeptide 1): (TS22, RNA in situ) PMID:10862743
- Snai1 (snail family zinc finger 1): (TS21, RNA in situ) PMID:22711520
- Nr2f1 (nuclear receptor subfamily 2, group F, member 1): (TS21, RNA in situ) PMID:22711520
- Zfpm2 (zinc finger protein, multitype 2): (TS20, knock-in reporter) PMID:16103912
- Adam12 (ADAM metallopeptidase domain 12): (TS23, RNA in situ) PMID:21267068
- Lef1 (lymphoid enhancer binding factor 1): (TS21, RNA in situ) PMID:22711520
- Sfi1 (Sfi1 homolog, spindle assembly associated (yeast)): (TS23, RNA in situ) PMID:21267068
- Tcf21 (transcription factor 21): (TS21, RNA in situ) PMID:22711520
- Creb3l1 (cAMP responsive element binding protein 3-like 1): (TS21, RNA in situ) PMID:22711520
- Spry4 (sprouty RTK signaling antagonist 4): (TS20, RNA in situ) PMID:10330503
- Ets1 (Ets proto-oncogene 1, transcription factor): (TS21, RNA in situ) PMID:22711520
- Foxh1 (forkhead box H1): (TS21, RNA in situ) PMID:22711520
- Myc (Myc proto-oncogene, bHLH transcription factor): (TS20, RNA in situ) PMID:8287798
- Pitx2 (paired-like homeodomain transcription factor 2): (TS21, RNA in situ) PMID:22711520
- Sox18 (SRY (sex determining region Y)-box 18): (TS21, RNA in situ) PMID:22711520
- Elk3 (ETS transcription factor ELK3): (TS21, RNA in situ) PMID:22711520
- Foxf1 (forkhead box F1): (TS21, RNA in situ) PMID:22711520; (TS20, RNA in situ) PMID:11493558
- Hif1a (hypoxia inducible factor 1, alpha subunit): (TS21, RNA in situ) PMID:22711520
- Hoxb8 (homeobox B8): (TS20, RNA in situ) PMID:22711520
- Mmrn1 (multimerin 1): (TS23, RNA in situ) PMID:21267068
- Ets2 (Ets proto-oncogene 2, transcription factor): (TS21, RNA in situ) PMID:22711520
- Hif3a (hypoxia inducible factor 3, alpha subunit): (TS21, RNA in situ) PMID:22711520
- Sox7 (SRY (sex determining region Y)-box 7): (TS21, RNA in situ) PMID:22711520
- Smarca5 (SNF2 related chromatin remodeling ATPase 5): (TS21, RNA in situ) PMID:22711520
- Id3 (inhibitor of DNA binding 3): (TS21, RNA in situ) PMID:22711520
- Hhex (hematopoietically expressed homeobox): (TS21, RNA in situ) PMID:22711520
- Kdr (kinase insert domain protein receptor): (TS20, RNA in situ) PMID:8287798

Further genes annotated to more specific terms (2):
- Kit (Kit proto-oncogene receptor tyrosine kinase)
- Tgfb1i1 (transforming growth factor beta 1 induced transcript 1)

Structure: right lung mesenchyme
Identifier: EMAPA:17662
Parent terms: is a lung mesenchyme; part of right lung
Child terms with annotated genes: right lung lobar bronchus mesenchyme (1); right lung accessory lobe lobar bronchus mesenchyme (1); right lung caudal lobe lobar bronchus mesenchyme (1); right lung cranial lobe lobar bronchus mesenchyme (1)
